GO term: DNA helicase activity
Species: Rattus norvegicus
Database: Gene Ontology annotations
Description: Unwinding of a DNA helix, driven by ATP hydrolysis.
Identifier: GO:0003678
Synonyms: ATP-dependent DNA helicase activity
Parent terms: is a helicase activity; is a ATP-dependent activity, acting on DNA
Child terms with annotated genes: four-way junction helicase activity (6); single-stranded DNA helicase activity (19); double-stranded DNA helicase activity (4); 3'-5' DNA helicase activity (19); 5'-3' DNA helicase activity (13); forked DNA-dependent helicase activity (2)
Aspect: molecular function
Evidence codes: IBA biological aspect of ancestor; IEA electronic annotation; ISO sequence orthology; ISS sequence or structural similarity; NAS non-traceable author statement

Genes annotated directly (14):
- Mcm7 (minichromosome maintenance complex component 7): contributes to, ISO | enables, IEA
- Mre11 (MRE11 double strand break repair nuclease): contributes to, ISO
- Ruvbl1 (RuvB-like AAA ATPase 1): enables, IEA; IBA; ISO
- Mcm2 (minichromosome maintenance complex component 2): contributes to, IEA; ISO | enables, IEA
- Recql5 (RecQ like helicase 5): enables, ISS; ISO
- G3bp1 (G3BP stress granule assembly factor 1): enables, IEA; IBA; ISO
- Rtel1 (regulator of telomere elongation helicase 1): enables, IEA; ISS; IBA; ISO
- Mcm4 (minichromosome maintenance complex component 4): contributes to, IEA; ISO | enables, IEA
- Rad50 (RAD50 double strand break repair protein): contributes to, ISO
- Dhx30 (DExH-box helicase 30): enables, IBA
- Brip1 (BRCA1 interacting DNA helicase 1): enables, IEA; IBA
- Dhx36 (DEAH-box helicase 36): enables, IEA; ISS; IBA; ISO
- Supv3l1 (Suv3 like RNA helicase): enables, ISS; IEA; ISO
- Mcm6 (minichromosome maintenance complex component 6): contributes to, ISS; ISO | enables, IEA

Genes annotated directly: enables, IEA (11):
Chd1l Chd8 ENSRNOG00000068893 Ercc2 Ercc3 Ercc6l Mcm3 Mcm5 Nav2 Pif1 Xrcc5

Genes annotated directly: enables, IEA; ISO (9):
- Blm (BLM RecQ like helicase)
- Ddx11 (DEAD/H-box helicase 11)
- Dhx9 (DExH-box helicase 9)
- Fbh1 (F-box DNA helicase 1)
- Helb (DNA helicase B)
- Polq (DNA polymerase theta)
- Ruvbl2 (RuvB-like AAA ATPase 2)
- Twnk (twinkle mtDNA helicase)
- Xrcc6 (X-ray repair cross complementing 6)

Genes annotated directly: enables, ISO (4):
Ddx3x, Mcm9, Recql, Wrn

Shown not to apply (4):
- Dna2 (DNA replication helicase/nuclease 2)
- Ercc6 (ERCC excision repair 6, chromatin remodeling factor): enables, ISO
- Slc25a16 (solute carrier family 25 member 16)
- Zranb3 (zinc finger RANBP2-type containing 3): enables, ISO

Complexes and other annotated entities (1):
- Ku70:Ku80 complex: enables, NAS PMID:9362500

Further genes annotated to more specific terms (23):
Rfc5, Chtf18, Chtf8, Slc25a16, Rfc4, Helz2, Hfm1, Rfc2, Ighmbp2, Wrnip1, Ascc3, Helq, Anxa1, Dna2, Upf1, Mcm8, Dscc1, Smarcal1, Rfc3, Setx, Zgrf1, Fancm, Recql4
